# ZMAT1 (zinc finger matrin-type 1)

Organism: Homo sapiens
Source: ChEA3 tissue library, breast
Content: genes co-expressed with the factor in samples of this tissue

Co-expressed genes (300):
CFAP44 CCDC191 TTLL3 ECHDC2 PILRB AGAP6 NPIPB3 NKTR AHSA2P ZNF862 GOLGA2P5 APBB3 CPT1B HSF4 STK36 CCDC159 PNISR MYL5 GABBR1 RP11-231C14.4 SLC25A29 CSAD AP1G2 ZNF692 ZNF83
MYO15B FAM156B TSPOAP1 NPIPB5 NPIPA1 SRSF11 AGAP4 OFD1 EVL TMEM198B IDUA PARP6 CLK2 CCDC57 PLA2G4B WASH3P AGAP5 NPIPA7 MLPH WASH2P PDCL3P4 RBM6 NOXA1 INTS3 THBS3
ZNF337 TMEM175 GOLGB1 CEP290 DMTF1 MAPK8IP3 TRAF5 SPPL2B LUC7L3 CRIPAK AC093838.4 CCNL2 AMY2B TNFRSF14 GTF2IRD2B PCGF3 PIDD1 GCC2 NEIL1 EP400P1 CCDC40 CTD-2583A14.11 RGL2 ANKRD26 CDK5RAP3
D2HGDH SGSM2 MZF1 WASH7P CHKB BAZ2B SFSWAP CHKB-CPT1B YJU2B ZNF577 FAM193B HOOK2 NAIP GSTM2 CDRT4 DRC3 GOLGA8A TSC2 CLASRP DENND6B LRRC37A2 ARID4B IKBKB CH17-5A7.1 SULT1A3
ZNF266 AKAP9 ATP8A2P1 GIGYF1 AHI1 DTX3 CRACR2B DCST2 RP11-1212A22.4 BICDL2 TUBGCP6 RNPC3 TNK2 SLC49A3 HEXD ZBTB48 AP000347.4 PNPLA7 PCED1A SREK1 HDAC6 LMF1 POLI RP4-800G7.2 IFT172
WASHC1 PLA2G6 AKAP8L ANKRD36 SHC2 ANKRD36B ARHGAP8 SCNN1D DMAP1 AGAP9 PNKP FAAH WASH6P KAT2A NSRP1P1 CLK1 YPEL3 ARHGAP33 ZNF251 DMPK RP11-34P13.15 ACAP3 WDR90 PTOV1 OR7E128P
SIGIRR FAHD2CP ENOSF1 FHIP2B MTMR9LP TIA1 P4HTM POLM MAU2 TCIRG1 TBC1D17 CDH12P2 ZNF117 GGA1 RP11-419C5.2 AC138969.4 MIB2 ICA1 LRRFIP1P1 RBM25 NISCH LRRC37A3 RHPN1 PA2G4P4 RP5-867C24.1
TTC6 POGZ RABL2A TMC4 RABEP2 MBD6 TBC1D3L COLQ ZMIZ2 ZNF875 RRP7BP KIFC2 N4BP2L2 RP11-274B21.3 TAF1C TAFAZZIN RP11-949J7.8 PPIL2 LRRC56 AGER PHKA2 TNRC6C LRRC75B SCAPER TEPSIN
CROCC SNRNP70 CERS4 SPDYE10 ANKRD10 CNKSR1 NPIPB11 RP11-616K22.1 SAP25 MICAL1 RP11-162G10.1 CCDC146 GTF2IP20 RBM5 ANKS3 ADAMTS10 SLTM RP11-124L9.2 LMNTD2 CCDC24 ACIN1 SSPOP AF011889.5 ARSD TRPM4
IQCN HERC2P9 CPLX1 HDAC10 AMT ENGASE CMYA5 XAF1 ZNF133 AC009120.3 SPATA20 MAN2C1 IFT140 SYCP2 ADAMTSL2 BDP1 ANKRD36C RHOT2 KANSL3 WDR27 ELMOD3 IRF3 RP11-1264N5.1 RP11-514P8.6 SEMA6C
ATG4B RTEL1-TNFRSF6B VASH1 ZSCAN18 AC026348.1 LIME1 HPN KDM4B AKAP17A CDCA4P4 WBP1 PHF11 PLXNB1 ADAMTSL3 RCOR3 LRCH4 RING1 BOD1L1 NOSTRIN CICP14 RP11-124L9.1 PKD1P6 CCDC154 SZT2 TTC14
AP000347.2 MT-ND4L DYNC2I1 TELO2 DCAF8 SAFB2 HEMK1 LCAT SAPCD1 YJEFN3 ZNF814 KHDC4 RPS20P33 UACA ZNF528 TRIM45 VILL LZTR1 UVSSA ZNF514 CCDC66 MATCAP1 NPHP3 SH3GL1P3 TARBP1
